GO term: FNIP-folliculin RagC/D GAP
Species: Homo sapiens
Database: Gene Ontology annotations
Description: A heterodimeric complex that functions as a GTPase-Activating Protein (GAP) Complex for members of the Rag family of GTPases. In the budding yeast, this complex contains Lst4 and Lst7, while the orthologous mammalian complex contains follicular (FLCN) and either follicular interacting protein 1 (FNIP1) or FNIP2.
Identifier: GO:1990877
Synonyms: BFC complex; FLCN-FNIP1 complex; FLCN-FNIP2 complex; FNIP-Folliculin RagC/D GAP complex; Lst4-Lst7 complex
Parent terms: is a GTPase activator complex
Aspect: cellular component
Evidence codes: IBA biological aspect of ancestor; IDA direct assay; IPI physical interaction

Genes annotated directly (11):
- RRAGA (Ras related GTP binding A): part of, IDA PMID:36103527
- LAMTOR5 (late endosomal/lysosomal adaptor, MAPK and MTOR activator 5): part of, IDA PMID:36103527
- SLC38A9 (solute carrier family 38 member 9): part of, IDA PMID:36103527
- LAMTOR3 (late endosomal/lysosomal adaptor, MAPK and MTOR activator 3): part of, IDA PMID:36103527
- FNIP1 (folliculin interacting protein 1): part of, IPI PMID:17028174
- FNIP2 (folliculin interacting protein 2): part of, IPI PMID:18403135; IDA PMID:36103527
- LAMTOR2 (late endosomal/lysosomal adaptor, MAPK and MTOR activator 2): part of, IDA PMID:36103527
- RRAGC (Ras related GTP binding C): part of, IDA PMID:32612235; IDA PMID:36103527
- LAMTOR4 (late endosomal/lysosomal adaptor, MAPK and MTOR activator 4): part of, IDA PMID:36103527
- FLCN (folliculin): part of, IPI PMID:17028174; IPI PMID:18403135; IDA PMID:32612235; IDA PMID:36103527; 1 more
- LAMTOR1 (late endosomal/lysosomal adaptor, MAPK and MTOR activator 1): part of, IDA PMID:36103527
